Gene set: MP:0009640 abnormal renal tubule epithelium morphology
Species: Mus musculus
Database: Enrichr library MGI Mammalian Phenotype 2017
Set type: genes associated with a phenotype

Genes (26):
Gcnt2 Ano1 Nos3 Bdkrb2 Gstz1 Mgat5b Tgfb2 Arhgdia Ddr1 Naglu Lin7c Trpv5 Man2b1 Aqp11 Bbs10 Tlr4 Rrm2b Xdh Dcn Slc4a4 Lamb2 Nfat5 Prdx6 Dact3 G6pc1
Nphs2
